# PMC5752532-oncotarget-08-109436-s004.xlsx-CIN Vs Normal-up-Oocyte Meiosis

Organism: Homo sapiens
Source: Enrichr library Rummagene signatures
Set type: gene sets mined from supplementary tables of open-access papers
Resource: https://rummagene.com/

Labelled up (12):
CCNB1 CCNB2 CCNE1 CDC20 CDC23 CDC25C MAD2L1 PPP1CC PTTG1 PTTG2 PTTG3P RPS6KA3

Study: PMC5752532
